# TRAPPII protein complex (GO:1990071)

Organism: Homo sapiens
Source: miEAA, GO Annotations indirect mature

microRNAs (248):
hsa-let-7a-5p, hsa-let-7b-5p, hsa-let-7c-5p, hsa-let-7d-5p, hsa-let-7e-5p, hsa-let-7f-5p, hsa-let-7g-5p, hsa-let-7i-5p, hsa-miR-1-3p, hsa-miR-106a-5p, hsa-miR-106b-5p, hsa-miR-1200, hsa-miR-1206, hsa-miR-1224-5p, hsa-miR-1227-3p, hsa-miR-1233-5p, hsa-miR-1249-5p, hsa-miR-1252-5p, hsa-miR-125b-2-3p, hsa-miR-1273h-5p, hsa-miR-1285-3p, hsa-miR-1288-5p, hsa-miR-1294, hsa-miR-1295a, hsa-miR-130b-5p,
hsa-miR-1321, hsa-miR-138-2-3p, hsa-miR-141-3p, hsa-miR-142-5p, hsa-miR-149-3p, hsa-miR-150-5p, hsa-miR-153-5p, hsa-miR-15a-3p, hsa-miR-15b-5p, hsa-miR-17-5p, hsa-miR-1827, hsa-miR-186-5p, hsa-miR-18a-3p, hsa-miR-18a-5p, hsa-miR-1910-3p, hsa-miR-192-5p, hsa-miR-193b-3p, hsa-miR-196a-3p, hsa-miR-196a-5p, hsa-miR-197-3p, hsa-miR-200a-3p, hsa-miR-202-3p, hsa-miR-208a-5p, hsa-miR-208b-5p, hsa-miR-20a-5p,
hsa-miR-20b-5p, hsa-miR-21-5p, hsa-miR-2116-3p, hsa-miR-217-5p, hsa-miR-218-5p, hsa-miR-221-5p, hsa-miR-25-3p, hsa-miR-25-5p, hsa-miR-26b-5p, hsa-miR-27b-3p, hsa-miR-30a-5p, hsa-miR-30b-3p, hsa-miR-30b-5p, hsa-miR-30c-1-3p, hsa-miR-30c-2-3p, hsa-miR-30c-5p, hsa-miR-30d-5p, hsa-miR-30e-5p, hsa-miR-3120-5p, hsa-miR-3122, hsa-miR-3126-5p, hsa-miR-3128, hsa-miR-3148, hsa-miR-3153, hsa-miR-3183,
hsa-miR-3187-5p, hsa-miR-3192-5p, hsa-miR-330-5p, hsa-miR-335-3p, hsa-miR-340-5p, hsa-miR-342-3p, hsa-miR-3609, hsa-miR-3612, hsa-miR-3613-3p, hsa-miR-3672, hsa-miR-3689a-3p, hsa-miR-3689b-3p, hsa-miR-3689c, hsa-miR-377-3p, hsa-miR-377-5p, hsa-miR-378a-5p, hsa-miR-383-3p, hsa-miR-3913-5p, hsa-miR-3921, hsa-miR-3926, hsa-miR-3929, hsa-miR-3977, hsa-miR-4252, hsa-miR-4278, hsa-miR-4279,
hsa-miR-4316, hsa-miR-432-5p, hsa-miR-4324, hsa-miR-4433a-3p, hsa-miR-4443, hsa-miR-4457, hsa-miR-4458, hsa-miR-4468, hsa-miR-4478, hsa-miR-4482-3p, hsa-miR-4500, hsa-miR-450a-1-3p, hsa-miR-4510, hsa-miR-4514, hsa-miR-4533, hsa-miR-455-3p, hsa-miR-4649-3p, hsa-miR-4653-5p, hsa-miR-4659a-3p, hsa-miR-4659b-3p, hsa-miR-4682, hsa-miR-4685-5p, hsa-miR-4691-3p, hsa-miR-4692, hsa-miR-4693-5p,
hsa-miR-4698, hsa-miR-4713-5p, hsa-miR-4716-3p, hsa-miR-4717-5p, hsa-miR-4722-5p, hsa-miR-4723-3p, hsa-miR-4723-5p, hsa-miR-4728-5p, hsa-miR-4739, hsa-miR-4753-3p, hsa-miR-4756-5p, hsa-miR-4762-5p, hsa-miR-4768-3p, hsa-miR-4793-3p, hsa-miR-4796-3p, hsa-miR-4797-5p, hsa-miR-485-5p, hsa-miR-5003-5p, hsa-miR-503-5p, hsa-miR-508-5p, hsa-miR-5088-5p, hsa-miR-513b-5p, hsa-miR-5189-5p, hsa-miR-519d-3p, hsa-miR-526b-3p,
hsa-miR-532-3p, hsa-miR-532-5p, hsa-miR-542-3p, hsa-miR-544b, hsa-miR-548ah-5p, hsa-miR-5584-5p, hsa-miR-5586-3p, hsa-miR-5590-3p, hsa-miR-5696, hsa-miR-5698, hsa-miR-5704, hsa-miR-579-3p, hsa-miR-583, hsa-miR-596, hsa-miR-603, hsa-miR-6078, hsa-miR-6086, hsa-miR-6089, hsa-miR-612, hsa-miR-6127, hsa-miR-6129, hsa-miR-6130, hsa-miR-6133, hsa-miR-6134, hsa-miR-615-3p,
hsa-miR-6499-3p, hsa-miR-650, hsa-miR-6507-5p, hsa-miR-651-3p, hsa-miR-6511a-5p, hsa-miR-6512-3p, hsa-miR-6513-5p, hsa-miR-6515-5p, hsa-miR-6516-5p, hsa-miR-658, hsa-miR-661, hsa-miR-664b-3p, hsa-miR-665, hsa-miR-6720-5p, hsa-miR-6732-5p, hsa-miR-6733-5p, hsa-miR-6739-5p, hsa-miR-6769a-5p, hsa-miR-6769b-3p, hsa-miR-6769b-5p, hsa-miR-6779-5p, hsa-miR-6780a-5p, hsa-miR-6785-5p, hsa-miR-6788-5p, hsa-miR-6794-5p,
hsa-miR-6797-5p, hsa-miR-6799-5p, hsa-miR-6805-5p, hsa-miR-6807-5p, hsa-miR-6808-5p, hsa-miR-6825-5p, hsa-miR-6834-5p, hsa-miR-6837-5p, hsa-miR-6840-3p, hsa-miR-6844, hsa-miR-6847-3p, hsa-miR-6849-3p, hsa-miR-6853-3p, hsa-miR-6860, hsa-miR-6864-3p, hsa-miR-6870-5p, hsa-miR-6873-5p, hsa-miR-6875-3p, hsa-miR-6875-5p, hsa-miR-6883-5p, hsa-miR-6884-3p, hsa-miR-6884-5p, hsa-miR-6889-3p, hsa-miR-6893-5p, hsa-miR-7106-5p,
hsa-miR-7111-3p, hsa-miR-7111-5p, hsa-miR-7159-3p, hsa-miR-7160-5p, hsa-miR-7162-3p, hsa-miR-759, hsa-miR-760, hsa-miR-766-3p, hsa-miR-769-5p, hsa-miR-7703, hsa-miR-7854-3p, hsa-miR-7977, hsa-miR-8063, hsa-miR-8073, hsa-miR-8485, hsa-miR-873-3p, hsa-miR-887-5p, hsa-miR-890, hsa-miR-92a-3p, hsa-miR-93-5p, hsa-miR-939-3p, hsa-miR-940, hsa-miR-98-5p
